# PMC2106361__F1

Organism: Homo sapiens
Source: Harmonizome dataset PFOCR Pathway Figure Associations 2023
Set type: pathway

Current model of the Fanconi anemia pathway (Pathway Figure Optical Character Recognition, )

Genes (16):
- FANCF (FA complementation group F)
- FANCG (FA complementation group G)
- FANCA (FA complementation group A)
- RAD18 (RAD18 E3 ubiquitin protein ligase)
- FANCL (FA complementation group L)
- FANCE (FA complementation group E)
- PCNA (proliferating cell nuclear antigen)
- FAAP24 (FA core complex associated protein 24)
- ATR (ATR checkpoint kinase)
- FANCD2 (FA complementation group D2)
- FANCC (FA complementation group C)
- BRCA1 (BRCA1 DNA repair associated)
- BLM (BLM RecQ like helicase)
- FANCM (FA complementation group M)
- FAAP100 (FA core complex associated protein 100)
- FANCB (FA complementation group B)

Study: PMC2106361
Link: https://pfocr.wikipathways.org/figures/PMC2106361__F1.html
